Organism: Homo sapiens
Source: Enrichr library Rummagene signatures
Set type: gene sets mined from supplementary tables of open-access papers
Resource: https://rummagene.com/

Labelled up (161):
GMNN MYZAP VEPH1 WFS1 UGT2B7 GSTK1 PADI3 EPS8L3 ZFP36L2 CD74 RGMA POLR2M DEFB1 IFIT2 RGS3 RGS11 SYT7 GRB7 PIGR CAMK2B CELF3 TMEM139 SCNN1A SHMT1 GCOM1
CCL20 GATM LPCAT2 FGD2 NIBAN2 BIK EPHB6 PROM2 UGT2B10 SIGIRR TMPRSS3 HAGHL HLA-DRB4 DCTPP1 SLC47A1 POU2F3 SLC38A3 NOVA1 MESP2 IER2 TAX1BP3 SPNS2 MEIS3 PRSS21 NEUROD1
PYCARD GALNT4 TRIOBP TMC6 CITED4 PTPRN HLA-DRB1 MEIS3P2 ZBTB42 TRIM6 PPP1R14B DDX25 MYT1L LRRC8E SULT1C4 MYT1 NFASC RUNDC3A CLDN4 SFRP5 LGALS9C MTFP1 LGALS9 DNM2 SPTBN4
SBK1 DAB2IP CHAF1B IFITM2 HLA-DMB UGT2B11 NCK2 KCNQ4 TESC SSH3 RAB26 TUBB4A CACNA1A RRAS RALY HLA-DQB1 MUC20 KRT8 PSME1 HLA-DOA DUSP26 HLA-DRB5 KCNMA1 RHBDF1 DUSP1
UGT2B4 UNC13A FRMD3 SYP CIITA CTSH GSTP1 POC1B-GALNT4 WDR72 LARP1 ENPP2 LIN7B KCNJ16 FZD8 EFNA1 VWC2L RHBDL2 SLC47A2 RASSF9 CYP2C18 OSGIN1 HLA-DRB3 HLA-DRA CNTN1 DBNDD1
HSPG2 IFITM3 SRF CELF6 STAP2 PF4V1 HLA-DQB2 PSD NIPAL1 SULT1C3 GNAO1 NKX2-2 SCHIP1 PRSS22 TXN TMSB4X CELF4 CLDN14 DNM1 HLA-DQA2 RILP HLA-DQA1 C6 PF4 RCC2
SV2A MGAT4B UGT2B17 MEIS3P1 UGT2B15 NR6A1 TMEM63A LGALS9B TSPYL2 UGT2B28 EDN2

Set: PMC6547541-13059 2019 1713 MOESM2 ESM.xlsx-Eig UP-Unnamed 13
Study: PMC6547541
